PMC3198437-pone.0025758.s006.xlsx-Sheet1-Supplemental Table S4 Novel IR-modulated Genes In LCLs INSR
Homo sapiens, Enrichr library Rummagene kinases

Study: PMC3198437
Set type: gene sets mined from supplementary tables of open-access papers
Resource: https://rummagene.com/

Genes (174):
ABHD4, RRM2B, FAM78A, GAS2L3, OR2B6, RGS14, GPATCH11, PLEKHG6, STAMBPL1, BIRC5, TRAF3IP3, USP49, ZNF654, ADCY7, GINS4, LILRA2, GPR87, TNFRSF10D, ZNF561, STX7, H2AC8, CREB3L2, ECT2, RACGAP1, LILRA4,
MIDEAS, TNFRSF10C, E2F7, DEPDC1B, RBAK, ZFYVE1, MACIR, HJURP, LIF, MRM2, SACK1D, ASPM, LILRA3, NCAPG, GXYLT1, ANLN, TACC3, PHLDA3, NUF2, EDA2R, VANGL1, NSMF, CABYR, IRAK2, CEP55,
ANKRD44, NTPCR, KIF4A, BORA, DSE, ISCU, SGO2, IKBIP, ASTN2, APBB3, LILRB1, DDI2, CD300A, H3C15, PSTPIP2, CES2, SERPINE1, ZMAT3, LILRB2, CDCA2, PHPT1, RAP2B, CERS5, GADD45G, ZBTB2,
ZNF286B, GFOD1, IL16, RREB1, POLH, ZC3H7A, ZNF383, CCDC90B, WRAP73, SLAIN1, RNF26, NUDT15, RUMY3, RBM14-RBM4, TGM1, CXCR2, INKA2, SESN2, CCM2, DRAM1, DEPDC1, GPR34, DEPDC7, GAL3ST4, SLC35E3,
PRKAB2, H2BC13, POPDC2, H2AC20, TRPS1, REEP4, CKAP2L, H3C2, PPY, MIS18BP1, TNFRSF10B, ARHGAP30, PRR11, BTBD10, BRMS1L, G2E3, CERK, MTDH, RUMY1, H3C14, SLC31A2, VWCE, SLC5A5, RETSAT, SH2D3C,
CCP110, LACC1, ARMCX6, KIF20A, ARHGEF39, TMEM68, PHF19, PLEKHF1, LILRA6, H2AC4, CDCA8, DCP1B, RUMY4, RFX7, TMEM168, ZNF286A, LILRB5, PLCXD2, SERTAD1, H3C13, RBM14, INCENP, H2AC7, RUMY2, CDK5R1,
LIMD1, MXD1, TNFRSF10A, CDCA3, ORAI3, RTN4IP1, CSPG4, RALGAPB, KIF18A, FOSL1, SRA1, TTC5, LILRA1, MRPL39, ZNF266, AKNA, ZNF562, JMJD1C, H1-3, KIF4B, DCUN1D3, PXT1, ACER2, RINL
